Organism: Homo sapiens
Source: Harmonizome dataset HPO Gene-Disease Associations
Set type: phenotype
Association: gene-phenotype associations by mapping disease genes to disease phenotypes
Measurement: association by data aggregation

Genes (24):
- ANKRD11 (ankyrin repeat domain 11)
- SMC1A (structural maintenance of chromosomes 1A)
- B3GLCT (beta 3-glucosyltransferase)
- TFAP2A (transcription factor AP-2 alpha)
- EIF4A3 (eukaryotic translation initiation factor 4A3)
- EFTUD2 (elongation factor Tu GTP binding domain containing 2)
- NIPBL (NIPBL cohesin loading factor)
- MGAT2 (alpha-1,6-mannosyl-glycoprotein 2-beta-N-acetylglucosaminyltransferase)
- TP63 (tumor protein p63)
- DHCR7 (7-dehydrocholesterol reductase)
- ZC4H2 (zinc finger C4H2-type containing)
- UBA1 (ubiquitin like modifier activating enzyme 1)
- CHSY1 (chondroitin sulfate synthase 1)
- HOXA13 (homeobox A13)
- BMP4 (bone morphogenetic protein 4)
- ZIC3 (Zic family zinc finger 3)
- GATA4 (GATA binding protein 4)
- SMC3 (structural maintenance of chromosomes 3)
- FLNB (filamin B)
- FLNA (filamin A)
- SLC26A2 (solute carrier family 26 member 2)
- NOG (noggin)
- RAD21 (RAD21 cohesin complex component)
- HDAC8 (histone deacetylase 8)

Set: deviation of the thumb
Displacement of the thumb from its normal position. (Human Phenotype Ontology, HP_0009603)
Link: http://compbio.charite.de/hpoweb/showterm?id=HP:0009603
